E2F1 (E2F transcription factor 1) (part 7 of 8)
Homo sapiens, GTRD 20.06

Method: at least one ChIP-seq meta-cluster of the factor in the promoter, -1000 to +100 bp from the transcription start site

Bound genes, continued:
PLEKHM2 PLEKHM3 PLEKHN1 PLEKHO1 PLEKHO2 PLGRKT PLIN1 PLIN2 PLIN3 PLIN4 PLIN5 PLK1 PLK2 PLK3 PLK4 PLLP PLOD1 PLOD2 PLOD3 PLP1 PLP2 PLPBP PLPP1 PLPP2 PLPP3
PLPP4 PLPP5 PLPP6 PLPP7 PLPPR1 PLPPR2 PLPPR4 PLRG1 PLS1 PLS1P1 PLS3 PLS3-AS1 PLSCR1 PLSCR2 PLSCR3 PLSCR4 PLSCR5-AS1 PLTP PLVAP PLXDC1 PLXDC2 PLXNA2 PLXNA3 PLXNA4 PLXNB1
PLXNB2 PLXNB3 PLXNC1 PLXNC1-AS1 PLXND1 PM20D1 PM20D2 PMAIP1 PMEL PMEPA1 PMF1 PMF1-BGLAP PMFBP1 PML PMM1 PMP2 PMP22 PMPCA PMPCB PMS1 PMS2 PMS2CL PMS2P3 PMS2P4 PMS2P7
PMVK PNCK PNISR PNKD PNKP PNLDC1 PNLIPRP1 PNMA1 PNMA2 PNMA3 PNMA8A PNMA8B PNMA8C PNMT PNN PNO1 PNOC PNP PNPLA1 PNPLA2 PNPLA3 PNPLA4 PNPLA6 PNPLA7 PNPLA8
PNPO PNPT1 PNRC1 PNRC1-DT PNRC2 POC1A POC1B-GALNT4 POC5 PODN PODNL1 PODXL PODXL2 POF1B POFUT1 POFUT2 POFUT3 POFUT4 POGK POGLUT1 POGLUT2 POGLUT3 POGZ POLA1 POLA2 POLB
POLD1 POLD2 POLD3 POLD4 POLDIP2 POLDIP3 POLE POLE2 POLE3 POLE4 POLG POLG-DT POLG2 POLH POLI POLK POLL POLM POLN POLQ POLR1A POLR1B POLR1C POLR1E POLR1F
POLR1G POLR1H POLR1HASP POLR2B POLR2C POLR2D POLR2E POLR2F POLR2F-AS1 POLR2G POLR2H POLR2I POLR2J POLR2J2 POLR2J2-UPK3BL1 POLR2J3-UPK3BL2 POLR2J4 POLR2K POLR2L POLR2M POLR3A POLR3B POLR3C POLR3D POLR3E
POLR3F POLR3G POLR3GL POLR3H POLR3K POLRMT POLRMTP2 POM121 POM121C POM121L12 POM121L2 POM121L3P POMGNT1 POMGNT2 POMK POMP POMT1 POMT2 POMZP3 PON2 PON3 POP1 POP4 POP5 POP7
POPDC1 POPDC1-AS1 POPDC2 POPDC3 POR PORCN PORCN-DT POT1 POTEH POU2AF1 POU2AF2 POU2F1 POU2F2 POU2F3 POU3F1 POU3F2 POU4F1 POU5F1 POU5F1P3 POU6F1 POU6F2 PPA1 PPA2 PPAN PPAN-P2RY11
PPARA PPARD PPARG PPARGC1A PPARGC1B PPAT PPCDC PPCS PPDPF PPDPFL PPEF1 PPEF2 PPFIA1 PPFIA2 PPFIA2-AS1 PPFIA2-AS2 PPFIA3 PPFIA4 PPFIBP1 PPFIBP2 PPHLN1 PPIA PPIAP30 PPIAP56 PPIAP68
PPIAP84 PPIB PPIC PPID PPIE PPIEL PPIF PPIG PPIH PPIL1 PPIL2 PPIL3 PPIL4 PPIL6 PPIP5K2 PPL PPM1A PPM1B PPM1D PPM1E PPM1F PPM1G PPM1H PPM1J PPM1K
PPM1K-DT PPM1L PPM1M PPM1N PPME1 PPOX PPP1CA PPP1CB PPP1CC PPP1R10 PPP1R11 PPP1R12A PPP1R12A-AS1 PPP1R12B PPP1R12C PPP1R13B PPP1R13B-DT PPP1R13L PPP1R14B PPP1R14B-AS1 PPP1R14C PPP1R14D PPP1R15A PPP1R15B PPP1R16A
PPP1R16B PPP1R18 PPP1R1A PPP1R1B PPP1R1C PPP1R2 PPP1R21 PPP1R26 PPP1R26-AS1 PPP1R2C PPP1R35 PPP1R35-AS1 PPP1R36 PPP1R37 PPP1R3B PPP1R3C PPP1R3D PPP1R3E PPP1R3F PPP1R3G PPP1R42 PPP1R7 PPP1R8 PPP1R9A PPP1R9B
PPP2CA PPP2CB PPP2R1A PPP2R1B PPP2R2A PPP2R2B PPP2R2C PPP2R2D PPP2R3A PPP2R3B PPP2R3C PPP2R5A PPP2R5B PPP2R5C PPP2R5CP PPP2R5D PPP2R5E PPP3CA PPP3CA-DT PPP3CB PPP3CB-AS1 PPP3CC PPP3R1 PPP4C PPP4R1
PPP4R2 PPP4R2P5 PPP4R3A PPP4R3B PPP4R3B-DT PPP4R4 PPP5C PPP5D1P PPP6C PPP6R1 PPP6R2 PPP6R3 PPRC1 PPT1 PPT2 PPT2-EGFL8 PPTC7 PPWD1 PQBP1 PRAC1 PRAC2 PRADC1 PRAF2 PRAG1 PRAM1
PRAME PRAME-AS PRANCR PRC1 PRCC PRCD PRCP PRDM1 PRDM10 PRDM10-DT PRDM11 PRDM15 PRDM16 PRDM16-DT PRDM2 PRDM4 PRDM5 PRDM6 PRDM6-AS1 PRDM8 PRDM9 PRDX1 PRDX2 PRDX3 PRDX4
PRDX5 PRDX6 PREB PRECSIT PRELID1 PRELID2 PRELID3A PRELID3B PRELID3BP11 PRELID3BP5 PREP PREP-AS1 PREPL PREX1 PREX2 PRF1 PRG4 PRH1 PRH1-PRR4 PRICKLE1 PRICKLE2 PRICKLE2-AS3 PRICKLE2-DT PRICKLE3 PRICKLE4
PRIM1 PRIM2 PRIMA1 PRIMPOL PRKAA1 PRKAA2 PRKAB1 PRKAB1-AS1 PRKAB2 PRKACA PRKACB PRKAG1 PRKAG2 PRKAR1A PRKAR1B PRKAR2A PRKAR2A-AS1 PRKAR2B PRKCA PRKCB PRKCD PRKCE PRKCG PRKCH PRKCH-AS1
PRKCI PRKCQ PRKCQ-AS1 PRKCSH PRKCZ PRKCZ-DT PRKD1 PRKD2 PRKD3 PRKD3-DT PRKDC PRKG1 PRKG1-AS1 PRKG2 PRKG2-AS1 PRKN PRKRA PRKRIP1 PRKX PRKY PRLHR PRLR PRMT1 PRMT2 PRMT2IP
PRMT3 PRMT5 PRMT5-DT PRMT6 PRMT7 PRMT8 PRMT9 PRND PRNP PRO1804 PROC PROCA1 PROCR PRODHLP PROK2 PROKR1 PROM1 PROM2 PRORP PRORSD1P PROS1 PROSER1 PROSER2 PROSER2-AS1 PROSER3
PROX1 PROX1-AS1 PRP4K PRPF18 PRPF19 PRPF3 PRPF31 PRPF38A PRPF38B PRPF39 PRPF39-DT PRPF4 PRPF40A PRPF40B PRPF6 PRPF8 PRPH PRPS1 PRPS2 PRPSAP1 PRPSAP2 PRR11 PRR12 PRR13 PRR14
PRR14L PRR15 PRR15L PRR16 PRR18 PRR19 PRR25 PRR27 PRR29 PRR3 PRR36 PRR4 PRR5 PRR5-ARHGAP8 PRR5L PRR7 PRRC1 PRRC2A PRRC2B PRRC2C PRRG1 PRRG2 PRRG4 PRRT1 PRRT1B
PRRT2 PRRT3 PRRT3-AS1 PRRT4 PRRX2 PRSS12 PRSS16 PRSS21 PRSS22 PRSS23 PRSS27 PRSS29P PRSS3 PRSS30P PRSS35 PRSS36 PRSS37 PRSS48 PRSS51 PRSS53 PRSS54 PRSS56 PRSS8 PRTFDC1 PRTG
PRTN3 PRUNE1 PRUNE2 PRX PRXL2A PRXL2B PRXL2C PSAP PSAPL1 PSAT1 PSCA PSD PSD2 PSD2-AS1 PSD3 PSD4 PSEN1 PSEN2 PSENEN PSG6 PSIP1 PSKH1 PSKH2 PSMA1 PSMA2
PSMA2P3 PSMA3 PSMA3-AS1 PSMA4 PSMA5 PSMA6 PSMA7 PSMA8 PSMB1 PSMB10 PSMB2 PSMB3 PSMB3P1 PSMB4 PSMB5 PSMB6 PSMB7 PSMB8 PSMB8-AS1 PSMB9 PSMC1 PSMC1P1 PSMC2 PSMC3 PSMC3IP
PSMC4 PSMC5 PSMC6 PSMD1 PSMD10 PSMD11 PSMD12 PSMD13 PSMD14 PSMD14-DT PSMD2 PSMD3 PSMD4 PSMD5 PSMD6 PSMD7 PSMD7-DT PSMD8 PSMD9 PSME1 PSME2 PSME3 PSME3IP1 PSME4 PSMF1
PSMG1 PSMG2 PSMG3 PSMG3-AS1 PSMG4 PSORS1C1 PSPC1 PSPC1P2 PSPH PSRC1 PSTK PSTPIP1 PSTPIP2 PTAR1 PTBP1 PTBP2 PTBP3 PTCD1 PTCD2 PTCD3 PTCH1 PTCH2 PTCHD1 PTCHD4 PTDSS1
PTDSS2 PTEN PTENP1 PTENP1-AS PTER PTF1A PTGDS PTGER1 PTGER2 PTGER3 PTGER4 PTGES PTGES2 PTGES2-DT PTGES3 PTGES3L PTGES3L-AARSD1 PTGFR PTGFRN PTGIS PTGR1 PTGR2 PTGR3 PTGS2 PTH1R
PTHLH PTK2 PTK2B PTK6 PTK7 PTMA PTMS PTOV1 PTOV1-AS1 PTP4A1 PTP4A2 PTP4A3 PTPA PTPDC1 PTPMT1 PTPN1 PTPN11 PTPN12 PTPN13 PTPN14 PTPN18 PTPN2 PTPN20 PTPN21 PTPN22
PTPN23 PTPN23-DT PTPN3 PTPN4 PTPN5 PTPN6 PTPN7 PTPN9 PTPRA PTPRB PTPRC PTPRCAP PTPRD PTPRD-AS1 PTPRD-DT PTPRE PTPRF PTPRG PTPRG-AS1 PTPRH PTPRJ PTPRK PTPRM PTPRN PTPRN2
PTPRO PTPRR PTPRS PTPRT PTPRU PTPRZ1 PTRH1 PTRH2 PTRHD1 PTS PTTG1 PTTG1IP PTX3 PUDP PUF60 PUM1 PUM2 PUM3 PURA PURB PURG PUS1 PUS10 PUS3 PUS7
PUS7L PUSL1 PVALB PVALEF PVR PVT1 PWP1 PWP2 PWWP2A PWWP2B PWWP3A PWWP3B PXDC1 PXDN PXDNL PXK PXMP2 PXMP4 PXN PXN-AS1 PXT1 PXYLP1 PYCARD PYCR1 PYCR2
PYCR3 PYGB PYGL PYGM PYGO1 PYGO2 PYHIN1 PYM1 PYROXD1 PYROXD2 PYURF PYY QARS1 QDPR QKI QNG1 QPCT QPCTL QRFP QRFPR QRICH1 QRSL1 QSER1 QSOX1 QSOX2
QTGAL QTMAN QTMAN-AS1 QTRT1 QTRT2 R3HCC1 R3HCC1L R3HDM1 R3HDM2 R3HDM2-DT R3HDM4 RAB10 RAB11A RAB11B RAB11B-AS1 RAB11FIP1 RAB11FIP2 RAB11FIP3 RAB11FIP4 RAB11FIP5 RAB12 RAB13 RAB14 RAB15 RAB17
RAB17-DT RAB18 RAB19 RAB1A RAB1B RAB20 RAB21 RAB22A RAB23 RAB24 RAB25 RAB26 RAB27A RAB27B RAB28 RAB29 RAB2A RAB2B RAB30 RAB30-DT RAB31 RAB32 RAB33A RAB33B RAB33B-AS1
RAB34 RAB35 RAB35-AS1 RAB36 RAB37 RAB39A RAB39B RAB3A RAB3B RAB3C RAB3D RAB3GAP1 RAB3GAP2 RAB3IL1 RAB3IP RAB3IP-DT RAB40B RAB40C RAB42 RAB43 RAB4A RAB4A-AS1 RAB4B RAB5A RAB5B
RAB5C RAB5IF RAB6A RAB6B RAB6C RAB6C-AS1 RAB6D RAB7A RAB8A RAB8B RAB9A RAB9B RABAC1 RABEP1 RABEP2 RABEPK RABGAP1 RABGAP1L RABGAP1L-DT RABGEF1 RABGGTA RABGGTB RABIF RABL2A RABL2B
RABL3 RABL6 RAC1 RAC2 RAC3 RACGAP1 RACK1 RACK1P1 RAD1 RAD17 RAD18 RAD21 RAD21-AS1 RAD21L1 RAD23A RAD23B RAD50 RAD51 RAD51-AS1 RAD51AP1 RAD51AP2 RAD51B RAD51C RAD51D RAD52
RAD54B RAD54L RAD9A RAD9B RADIL RADX RAE1 RAET1E RAET1E-AS1 RAET1G RAET1K RAET1L RAET1M RAF1 RAG1 RAG2 RAI1 RAI1-AS1 RAI14 RALA RALB RALBP1 RALGAPA1 RALGAPA1P1 RALGAPA2
RALGAPB RALGDS RALGPS1 RALGPS2 RALY RALYL RAMAC RAMP1 RAMP2 RAMP2-AS1 RAN RANBP1 RANBP10 RANBP17 RANBP2 RANBP3 RANBP3-DT RANBP6 RANBP9 RANGAP1 RANGRF RAP1A RAP1B RAP1GAP RAP1GAP2
RAP1GAP2-AS1 RAP1GDS1 RAP2A RAP2B RAP2C RAP2C-AS1 RAPGEF1 RAPGEF2 RAPGEF3 RAPGEF4 RAPGEF4-AS1 RAPGEF5 RAPGEF6 RAPGEFL1 RAPH1 RARA RARB RARG RARRES1 RARRES2 RARRES2P10 RARS1 RARS2 RASA1 RASA2
RASA3 RASA4 RASA4B RASAL1 RASAL2 RASAL2-AS1 RASAL3 RASD1 RASD2 RASEF RASGEF1A RASGEF1B RASGEF1C RASGRF1 RASGRP1 RASGRP2 RASGRP3 RASGRP4 RASIP1 RASL10A RASL10B RASL11A RASL11B RASSF1 RASSF1-AS1
RASSF10 RASSF2 RASSF3 RASSF3-AS1 RASSF4 RASSF5 RASSF6 RASSF7 RASSF8 RASSF8-AS1 RASSF9 RAVER1 RAVER2 RAX RB1 RB1-DT RB1CC1 RBAK RBAK-RBAKDN RBBP4 RBBP5 RBBP6 RBBP7 RBBP8 RBBP8NL
RBBP9 RBCK1 RBFA RBFADN RBFOX1 RBFOX2 RBFOX3 RBIS RBKS RBL1 RBL2 RBM10 RBM11 RBM12 RBM12B RBM12B-DT RBM14 RBM14-RBM4 RBM15 RBM15-AS1 RBM15B RBM17 RBM18 RBM19 RBM20
RBM22 RBM23 RBM24 RBM25 RBM26 RBM26-AS1 RBM27 RBM27-POU4F3 RBM28 RBM3 RBM33 RBM33-DT RBM34 RBM38 RBM39 RBM4 RBM41 RBM42 RBM43 RBM45 RBM46-AS1 RBM47 RBM48 RBM4B RBM5
RBM6 RBM7 RBM8A RBMS1 RBMS2 RBMS3 RBMS3-AS3 RBMX RBMX2 RBMX2P1 RBMXL1 RBMXL2 RBP1 RBP2 RBP4 RBP5 RBPJ RBPJL RBPMS RBPMS-AS1 RBPMS2 RBSN RBX1 RC3H1 RC3H1-DT
RC3H2 RCAN1 RCAN2 RCAN2-DT RCAN3 RCBTB1 RCBTB2 RCC1 RCC1L RCC2 RCC2-AS1 RCCD1 RCE1 RCHY1 RCL1 RCN1 RCN2 RCN3 RCOR1 RCOR2 RCOR3 RCVRN RD3L RDH10 RDH10-AS1
RDH11 RDH12 RDH13 RDH14 RDH5 RDM1 RDM1P5 RDUR RDX REC8 RECK RECQL RECQL4 RECQL5 REDIC1 REELD1 REEP1 REEP2 REEP3 REEP4 REEP5 REEP6 REG1B REG4 REL
REL-DT RELA RELB RELCH RELL1 RELL2 RELN RELT REM2 RENBP REPIN1 REPS1 REPS2 RER1 RERE RERG RESF1 RESP18 REST RET RETREG1 RETREG1-AS1 RETREG2 RETREG3 RETSAT
REV1 REV3L REX1BD REXO1 REXO2 REXO4 REXO5 RF02164 RFC1 RFC2 RFC3 RFC4 RFC5 RFESD RFFL RFK RFKP2 RFKP3 RFNG RFPL2 RFPL3 RFPL3S RFT1 RFTN1 RFWD3
RFX1 RFX2 RFX3 RFX4 RFX5 RFX5-AS1 RFX6 RFX7 RFXANK RFXAP RGCC RGL1 RGL2 RGL3 RGMA RGMB RGMB-AS1 RGN RGP1 RGPD1 RGPD2 RGPD8 RGS10 RGS12 RGS14
RGS16 RGS17 RGS18 RGS19 RGS2 RGS20 RGS22 RGS3 RGS4 RGS5 RGS6 RGS7 RGS7BP RGS8 RGS9 RGS9BP RGSL1 RHAG RHBDD1 RHBDD2 RHBDD3 RHBDF1 RHBDF2 RHBDL1 RHBDL2
RHBDL3 RHBG RHCE RHCG RHEB RHEBL1 RHEX RHNO1 RHOA RHOB RHOBTB1 RHOBTB2 RHOBTB2-AS1 RHOBTB3 RHOC RHOD RHOF RHOG RHOH RHOJ RHOQ RHOT1 RHOT2 RHOU RHOV
RHOXF1-AS1 RHOXF1P1 RHOXF1P2 RHPN1 RHPN1-AS1 RHPN2 RIBC1 RIBC2 RIC1 RIC3 RIC3-DT RIC8A RIC8B RICTOR RIDA RIF1 RIGI RIIAD1 RILP RILPL1 RILPL2 RIMKLA RIMKLB RIMOC1 RIMS1
RIMS2 RIMS3 RIMS4 RIN1 RIN2 RIN3 RING1 RINL RINT1 RIOK1 RIOK2 RIOK3 RIOX1 RIOX2 RIPK1 RIPK2 RIPK4 RIPOR1 RIPOR2 RIPOR3 RIPOR3-AS1 RIPPLY2 RIPPLY3 RIT1 RITA1
RLBP1 RLF RLIG1 RLIM RLIMP3 RLN1 RLN2 RLN3 RMC1 RMDN1 RMDN2 RMDN3 RMI1 RMI2 RMND1 RMND5A RMND5B RMP24 RMP64 RMRP RMST RN7SK RN7SKP11 RN7SKP113 RN7SKP114
RN7SKP127 RN7SKP152 RN7SKP16 RN7SKP161 RN7SKP168 RN7SKP175 RN7SKP179 RN7SKP190 RN7SKP192 RN7SKP193 RN7SKP195 RN7SKP210 RN7SKP212 RN7SKP225 RN7SKP239 RN7SKP241 RN7SKP270 RN7SKP273 RN7SKP276 RN7SKP283 RN7SKP290 RN7SKP30 RN7SKP48 RN7SKP50 RN7SKP55
RN7SKP61 RN7SKP68 RN7SKP92 RN7SKP96 RN7SL1 RN7SL152P RN7SL160P RN7SL163P RN7SL178P RN7SL2 RN7SL209P RN7SL211P RN7SL215P RN7SL221P RN7SL231P RN7SL23P RN7SL253P RN7SL258P RN7SL261P RN7SL278P RN7SL288P RN7SL297P RN7SL3 RN7SL304P RN7SL30P
RN7SL346P RN7SL350P RN7SL356P RN7SL371P RN7SL378P RN7SL387P RN7SL391P RN7SL418P RN7SL41P RN7SL431P RN7SL435P RN7SL443P RN7SL444P RN7SL446P RN7SL454P RN7SL461P RN7SL465P RN7SL471P RN7SL472P RN7SL473P RN7SL474P RN7SL479P RN7SL492P RN7SL497P RN7SL50P
RN7SL520P RN7SL521P RN7SL525P RN7SL546P RN7SL555P RN7SL568P RN7SL583P RN7SL587P RN7SL58P RN7SL600P RN7SL630P RN7SL635P RN7SL636P RN7SL645P RN7SL657P RN7SL65P RN7SL668P RN7SL672P RN7SL677P RN7SL685P RN7SL688P RN7SL689P RN7SL68P RN7SL691P RN7SL711P
RN7SL712P RN7SL715P RN7SL716P RN7SL731P RN7SL736P RN7SL738P RN7SL762P RN7SL774P RN7SL784P RN7SL790P RN7SL795P RN7SL820P RN7SL82P RN7SL832P RN7SL860P RNA5S11 RNA5S12 RNA5S17 RNA5SP103 RNA5SP117 RNA5SP128 RNA5SP146 RNA5SP150 RNA5SP155 RNA5SP164
RNA5SP169 RNA5SP170 RNA5SP174 RNA5SP18 RNA5SP180 RNA5SP19 RNA5SP20 RNA5SP207 RNA5SP21 RNA5SP237 RNA5SP242 RNA5SP243 RNA5SP248 RNA5SP256 RNA5SP258 RNA5SP283 RNA5SP293 RNA5SP304 RNA5SP323 RNA5SP324 RNA5SP332 RNA5SP333 RNA5SP334 RNA5SP336 RNA5SP340
RNA5SP363 RNA5SP379 RNA5SP380 RNA5SP40 RNA5SP400 RNA5SP408 RNA5SP409 RNA5SP429 RNA5SP44 RNA5SP440 RNA5SP442 RNA5SP443 RNA5SP444 RNA5SP448 RNA5SP45 RNA5SP456 RNA5SP460 RNA5SP463 RNA5SP481 RNA5SP488 RNA5SP492 RNA5SP496 RNA5SP514 RNA5SP530 RNA5SP531
RNA5SP532 RNA5SP74 RNA5SP89 RNASE11 RNASE12 RNASE4 RNASE7 RNASEH1 RNASEH1-DT RNASEH1P2 RNASEH2A RNASEH2B RNASEH2C RNASEK RNASEK-C17orf49 RNASEL RNASET2 RND1 RND2 RND3 RNF10 RNF103 RNF103-CHMP3 RNF11 RNF111
RNF112 RNF113A RNF114 RNF115 RNF121 RNF122 RNF123 RNF126 RNF128 RNF13 RNF130 RNF135 RNF138 RNF138P2 RNF139 RNF139-DT RNF14 RNF141 RNF144A RNF144B RNF145 RNF146 RNF149 RNF14P3 RNF150
RNF151 RNF152 RNF157 RNF157-AS1 RNF166 RNF167 RNF168 RNF169 RNF170 RNF175 RNF180 RNF181 RNF182 RNF183 RNF185 RNF186 RNF187 RNF19A RNF19B RNF2 RNF20 RNF207 RNF208 RNF212 RNF213
RNF213-AS1 RNF214 RNF215 RNF216 RNF216P1 RNF217 RNF217-AS1 RNF220 RNF222 RNF223 RNF224 RNF225 RNF227 RNF24 RNF25 RNF26 RNF31 RNF32 RNF32-DT RNF34 RNF38 RNF4 RNF40 RNF41 RNF43
RNF44 RNF5 RNF6 RNF7 RNF8 RNFT1 RNFT1-DT RNFT2 RNGTT RNH1 RNLS RNMT RNPC3 RNPC3-DT RNPEP RNPEPL1 RNPS1 RNU1-1 RNU1-103P RNU1-104P RNU1-108P RNU1-123P RNU1-138P RNU1-151P RNU1-2
RNU1-21P RNU1-38P RNU1-5P RNU1-62P RNU1-6P RNU1-75P RNU1-88P RNU1-8P RNU11 RNU11-2P RNU12 RNU2-17P RNU2-2 RNU2-31P RNU2-37P RNU2-41P RNU2-4P RNU2-52P RNU2-63P RNU2-6P RNU2-72P RNU4-1 RNU4-14P RNU4-15P RNU4-2
RNU4-39P RNU4-40P RNU4-41P RNU4-42P RNU4-60P RNU4-66P RNU4-67P RNU4-68P RNU4-72P RNU4-73P RNU4ATAC RNU4ATAC10P RNU4ATAC18P RNU4ATAC5P RNU5A-1 RNU5A-5P RNU5A-8P RNU5B-1 RNU5D-1 RNU5E-1 RNU5E-4P RNU5E-6P RNU5E-9P RNU5F-1 RNU5F-2P
RNU6-1 RNU6-1004P RNU6-1007P RNU6-1008P RNU6-1013P RNU6-1026P RNU6-1031P RNU6-1034P RNU6-1055P RNU6-1059P RNU6-1067P RNU6-107P RNU6-1098P RNU6-1105P RNU6-1106P RNU6-1108P RNU6-1111P RNU6-1160P RNU6-1167P RNU6-1168P RNU6-117P RNU6-1187P RNU6-1191P RNU6-1220P RNU6-1223P
RNU6-122P RNU6-1230P RNU6-1234P RNU6-1236P RNU6-1238P RNU6-1251P RNU6-1257P RNU6-1260P RNU6-1265P RNU6-1266P RNU6-1274P RNU6-1276P RNU6-1277P RNU6-1280P RNU6-128P RNU6-1309P RNU6-1315P RNU6-1322P RNU6-1327P RNU6-145P RNU6-146P RNU6-152P RNU6-161P RNU6-170P RNU6-174P
RNU6-178P RNU6-2 RNU6-202P RNU6-218P RNU6-225P RNU6-227P RNU6-253P RNU6-263P RNU6-268P RNU6-272P RNU6-288P RNU6-293P RNU6-295P RNU6-298P RNU6-316P RNU6-325P RNU6-380P RNU6-383P RNU6-395P RNU6-406P RNU6-411P RNU6-425P RNU6-430P RNU6-44P RNU6-450P
RNU6-455P RNU6-486P RNU6-490P RNU6-506P RNU6-563P RNU6-573P RNU6-590P RNU6-592P RNU6-605P RNU6-627P RNU6-644P RNU6-653P RNU6-682P RNU6-7 RNU6-701P RNU6-707P RNU6-713P RNU6-714P RNU6-715P RNU6-744P RNU6-754P RNU6-764P RNU6-781P RNU6-786P RNU6-78P
RNU6-8 RNU6-800P RNU6-813P RNU6-826P RNU6-832P RNU6-841P RNU6-850P RNU6-881P RNU6-9 RNU6-905P RNU6-911P RNU6-923P RNU6-925P RNU6-929P RNU6-92P RNU6-930P RNU6-938P RNU6-944P RNU6-951P RNU6-975P RNU6-986P RNU6-992P RNU6-993P RNU6-999P RNU6ATAC
RNU6ATAC11P RNU6ATAC7P RNU7-1 RNU7-116P RNU7-125P RNU7-160P RNU7-195P RNU7-19P RNU7-27P RNU7-54P RNU7-60P RNVU1-14 RNVU1-15 RNVU1-18 RNVU1-19 RNVU1-2 RNVU1-21 RNVU1-22 RNVU1-23 RNVU1-26 RNVU1-27 RNVU1-28 RNVU1-2A RNVU1-3 RNVU1-31
RNVU1-34 RNVU1-4 RNVU1-6 RNVU1-7 RNY1 RNY3 RNY4 RNY4P30 RO60 ROBO1 ROBO2 ROBO3 ROBO4 ROCK1 ROCK1P1 ROCK2 ROGDI ROM1 ROMO1 ROPN1L ROR1 ROR2 RORA RORA-AS1 RORB
RORC ROS1 RP1 RP1L1 RP2 RP9 RP9P RPA1 RPA2 RPA3 RPAIN RPAP1 RPAP2 RPAP3 RPE RPF2 RPGR RPGRIP1 RPGRIP1L RPH3A RPH3AL RPIA RPL10 RPL10A RPL10L
RPL10P12 RPL10P15 RPL10P16 RPL11 RPL12 RPL12P45 RPL12P49 RPL13 RPL13A RPL13AP11 RPL13AP14 RPL13AP19 RPL13AP21 RPL13AP27 RPL13P2 RPL13P5 RPL13P6 RPL14 RPL14P3 RPL15 RPL15P13 RPL15P18 RPL17 RPL17-C18orf32 RPL17P15
RPL17P38 RPL17P39 RPL17P41 RPL17P44 RPL18 RPL18A RPL18P11 RPL18P4 RPL19 RPL19P6 RPL21 RPL21P103 RPL21P116 RPL21P119 RPL21P122 RPL21P128 RPL21P16 RPL21P23 RPL21P25 RPL21P28 RPL21P29 RPL21P65 RPL21P81 RPL21P84 RPL22
RPL22L1 RPL22P19 RPL22P20 RPL23 RPL23A RPL23AP21 RPL23AP23 RPL23AP5 RPL23AP51 RPL23AP57 RPL23AP66 RPL23AP7 RPL23AP77 RPL23AP79 RPL23AP8 RPL23AP82 RPL23AP90 RPL23AP94 RPL23P10 RPL24 RPL24P3 RPL26 RPL26L1 RPL26L1-AS1 RPL27
RPL27A RPL28 RPL29 RPL29P34 RPL3 RPL30 RPL31 RPL31P13 RPL31P14 RPL31P25 RPL31P29 RPL31P36 RPL31P51 RPL32 RPL32P3 RPL32P30 RPL34 RPL34-DT RPL34P35 RPL35 RPL35A RPL35AP14 RPL35P3 RPL36 RPL36A
RPL36A-HNRNPH2 RPL36AL RPL36AP1 RPL36AP21 RPL36P10 RPL37 RPL37A RPL37A-DT RPL37AP9 RPL37P12 RPL37P14 RPL38 RPL39 RPL39L RPL39P28 RPL3L RPL3P6 RPL4 RPL41 RPL5 RPL5P11 RPL5P24 RPL5P28 RPL5P7 RPL6
RPL6P15 RPL6P17 RPL6P2 RPL6P29 RPL6P7 RPL7 RPL7A RPL7AP26 RPL7AP35 RPL7AP47 RPL7AP53 RPL7AP64 RPL7AP83 RPL7L1 RPL7P25 RPL7P28 RPL7P29 RPL7P30 RPL8 RPL8P3 RPL9 RPL9P12 RPL9P22 RPL9P24 RPLP0
RPLP0P10 RPLP0P2 RPLP1 RPLP2 RPN1 RPN2 RPP14 RPP21 RPP25 RPP25L RPP30 RPP38 RPP38-DT RPP40 RPPH1 RPRD1A RPRD1B RPRD2 RPRM RPRML RPS10 RPS10-NUDT3 RPS10P24 RPS10P26 RPS10P5
RPS10P6 RPS11 RPS12 RPS12P31 RPS12P6 RPS13 RPS13P8 RPS14 RPS14P10 RPS15 RPS15A RPS15AP11 RPS15AP23 RPS15P2 RPS15P6 RPS15P8 RPS16 RPS17 RPS17P12 RPS17P6 RPS17P7 RPS18 RPS18P3 RPS18P5 RPS19
RPS19BP1 RPS2 RPS20 RPS20P17 RPS20P23 RPS20P25 RPS20P28 RPS20P29 RPS20P33 RPS21 RPS21-DT RPS21P1 RPS23 RPS24 RPS25 RPS26 RPS26P4 RPS27 RPS27A RPS27AP19 RPS27AP4 RPS27AP8 RPS27L RPS27P18 RPS28
RPS29 RPS29P31 RPS2P3 RPS2P32 RPS2P37 RPS2P46 RPS3 RPS3A RPS3AP34 RPS3AP9 RPS3P3 RPS4X RPS4XP16 RPS4Y1 RPS5 RPS5P5 RPS5P6 RPS6 RPS6KA1 RPS6KA2 RPS6KA2-IT1 RPS6KA3 RPS6KA4 RPS6KA5 RPS6KA6
RPS6KB1 RPS6KB2 RPS6KC1 RPS6KL1 RPS6P16 RPS6P21 RPS7 RPS7P11 RPS8 RPS9 RPSA RPSAP16 RPSAP31 RPSAP63 RPSAP64 RPTOR RPUSD1 RPUSD2 RPUSD3 RPUSD4 RRAD RRAGA RRAGB RRAGC RRAGC-DT
RRAGD RRAS RRAS2 RRBP1 RREB1 RRM1 RRM2 RRM2B RRM2P2 RRN3 RRN3P1 RRN3P4 RRP1 RRP12 RRP15 RRP1B RRP36 RRP7A RRP7BP RRP8 RRP9 RRS1 RRS1-DT RSAD1 RSAD2
RSBN1 RSBN1L RSF1 RSL1D1 RSL24D1 RSPH1 RSPH1-DT RSPH14 RSPH3 RSPH4A RSPH6A RSPO1 RSPO2 RSPO3 RSPO4 RSPRY1 RSRC1 RSRC2 RSRP1 RSU1 RTBDN RTBDN-AS1 RTCA RTCB RTEL1
RTEL1-TNFRSF6B RTF1 RTF2 RTKN RTKN2 RTL10 RTL5 RTL6 RTL8A RTL8B RTL8C RTL9 RTN1 RTN2 RTN3 RTN4 RTN4IP1 RTN4R RTN4RL1 RTN4RL2 RTP5 RTRAF RTTN RUBCN RUBCNL
RUFY1 RUFY2 RUFY3 RUFY4 RUMY1 RUMY2 RUNDC1 RUNDC3A RUNDC3B RUNX1T1 RUNX2 RUNX3 RUSC1 RUSC1-AS1 RUSC2 RUSF1 RUSF1-DT RUVBL1 RUVBL1-AS1 RUVBL2 RWDD1 RWDD2A RWDD2B RWDD3 RWDD3-DT
RWDD4 RXFP1 RXFP3 RXFP4 RXRA RXRB RXYLT1 RYK RYR2 RYR3 RYR3-DT S100A1 S100A10 S100A11 S100A13 S100A14 S100A16 S100A2 S100A3 S100A4 S100A6 S100A8 S100A9 S100B S100P
S100PBP S100Z S1PR1 S1PR2 S1PR3 S1PR4 S1PR5 SAA1 SAA2 SAA2-SAA4 SAAL1 SAC3D1 SACK1A SACK1B SACK1D SACK1E SACK1F SACK1G SACK1H SACM1L SACS SACS-AS1 SAE1 SAFB SAFB2
SALL1 SALL2 SALL3 SALL4 SALL4P1 SAMD10 SAMD11 SAMD12 SAMD13 SAMD14 SAMD15 SAMD3 SAMD4A SAMD4B SAMD5 SAMD8 SAMD9 SAMHD1 SAMM50 SAMMSON SAMTOR SANBR SAP130 SAP18 SAP30
SAP30-DT SAP30BP SAP30BP-AS1 SAP30L SAP30L-AS1 SAPCD2 SAR1A SAR1B SARAF SARDH SARM1 SARNP SARS1 SARS2 SART1 SART3 SASH1 SASS6 SAT1 SAT1-DT SAT2 SATB1 SATB2 SATB2-AS1 SATL1
SAV1 SAXO1 SAXO2 SAXO3 SAXO4 SAXO5 SAXO6 SAYSD1 SBDS SBDSP1 SBF1 SBF1P2 SBF2 SBF2-AS1 SBK1 SBK2 SBNO1 SBNO1-AS1 SBNO2 SBSN SBSPON SC5D SCAANT1 SCAF1 SCAF11
SCAF4 SCAF8 SCAI SCAMP1 SCAMP1-AS1 SCAMP2 SCAMP3 SCAMP4 SCAMP5 SCAND1 SCAND3 SCAND3-AS1 SCAP SCAPER SCARA3 SCARA5 SCARB1 SCARB2 SCARF1 SCARF2 SCARNA11 SCARNA12 SCARNA13 SCARNA16 SCARNA17
SCARNA2 SCARNA20 SCARNA22 SCAT1 SCAT2 SCAT8 SCCPDH SCD SCD5 SCFD1 SCFD2 SCG2 SCG3 SCG5 SCGB1D2 SCGB1D5P SCGB2A1 SCGB2B2 SCGN SCHIP1 SCHLAP1 SCIN SCIRT SCLT1 SCLY
SCMH1 SCMH1-DT SCML1 SCML2 SCN11A SCN1B SCN3A SCN3B SCN4A SCN4B SCN5A SCN7A SCN8A SCN9A SCNN1A SCNN1B SCNN1D SCNN1G SCO1 SCO2 SCOC SCP2 SCPEP1 SCRIB SCRN1
SCRN2 SCRN3 SCRT1 SCTR-AS1 SCUBE1 SCUBE2 SCUBE3 SCYL1 SCYL2 SCYL3 SDAD1 SDAD1P1 SDC1 SDC2 SDC3 SDC4 SDCBP SDCBP2 SDCBP2-AS1 SDCCAG8 SDE2 SDF2 SDF2L1 SDF4 SDHA
SDHAF1 SDHAF2 SDHAF3 SDHAF4 SDHAP1 SDHAP2 SDHAP3 SDHAP4 SDHB SDHC SDHD SDK1 SDK2 SDR16C5 SDR39U1 SDR42E1 SDSL SEC11A SEC11C SEC13 SEC14L1 SEC14L2 SEC14L5 SEC16A SEC1P
SEC22A SEC22B SEC22C SEC23A SEC23A-AS1 SEC23B SEC23IP SEC24A SEC24B SEC24B-AS1 SEC24C SEC24D SEC31A SEC31B SEC61A1 SEC61A2 SEC61B SEC61G SEC61G-DT SEC62 SEC63 SECISBP2 SECISBP2L SECTM1 SEH1L
SEL1L SEL1L2 SEL1L3 SELENBP1 SELENOF SELENOH SELENOI SELENOK SELENOM SELENON SELENOO SELENOOLP SELENOP SELENOS SELENOT SELENOW SELL SEM1 SEMA3A SEMA3B SEMA3C SEMA3D SEMA3E SEMA3F SEMA3G
SEMA4A SEMA4B SEMA4C SEMA4D SEMA4F SEMA4G SEMA5A SEMA5B SEMA6A SEMA6A-AS1 SEMA6A-AS2 SEMA6B SEMA6C SEMA6D SEMA7A SENP1 SENP2 SENP3 SENP5 SENP6 SENP7 SENP8 SEPHS1 SEPHS1P6 SEPSECS
SEPTIN1 SEPTIN10 SEPTIN11 SEPTIN12 SEPTIN2 SEPTIN3 SEPTIN4 SEPTIN4-AS1 SEPTIN5 SEPTIN6 SEPTIN7 SEPTIN7-DT SEPTIN7P11 SEPTIN7P13 SEPTIN7P2 SEPTIN7P6 SEPTIN7P7 SEPTIN7P9 SEPTIN8 SEPTIN9 SEPTIN9-DT SERAC1 SERBP1 SERF2 SERGEF
SERHL SERHL2 SERINC1 SERINC2 SERINC3 SERINC4 SERINC5 SERP1 SERP2 SERPINA1 SERPINA10 SERPINA5 SERPINB1 SERPINB5 SERPINB6 SERPINB8 SERPINB8P1 SERPINB9 SERPIND1 SERPINE1 SERPINE2 SERPINF1 SERPINH1 SERPINI1 SERTAD1
SERTAD2 SERTAD3 SERTAD3-AS1 SERTAD4 SESN1 SESN2 SESN3 SESTD1 SET SETBP1 SETBP1-DT SETD1A SETD1B SETD2 SETD3 SETD4 SETD5 SETD6 SETD9 SETDB1 SETDB2 SETMAR SETX SEZ6 SEZ6L2
SF1 SF3A1 SF3A2 SF3A3 SF3B1 SF3B2 SF3B3 SF3B4 SF3B5 SF3B6 SFI1 SFMBT1 SFMBT2 SFN SFPQ SFR1 SFRP1 SFRP4 SFSWAP SFT2D1 SFT2D2 SFT2D3 SFTPB SFTPC SFTPD
SFXN1 SFXN2 SFXN3 SFXN4 SFXN5 SGCA SGCB SGCE SGF29 SGIP1 SGK1 SGK2 SGK3 SGMS1 SGMS2 SGO1 SGO2 SGPL1 SGPP1 SGPP2 SGSH SGSM1 SGSM2 SGSM3 SGTA
SGTB SH2B1 SH2B2 SH2B3 SH2D2A SH2D3A SH2D3C SH2D4A SH2D5 SH2D6 SH2D7 SH3BGR SH3BGRL SH3BGRL2 SH3BGRL3 SH3BP1 SH3BP2 SH3BP4 SH3BP5 SH3BP5-AS1 SH3BP5L SH3D19 SH3GL1 SH3GL2 SH3GL3
SH3GLB1 SH3GLB2 SH3KBP1 SH3PXD2A SH3PXD2A-AS1 SH3PXD2B SH3RF1 SH3RF2 SH3RF3 SH3TC1 SH3TC2 SH3TC2-DT SH3YL1 SHANK1 SHANK2 SHANK2-AS1 SHANK2-AS3 SHARPIN SHB SHBG SHC1 SHC2 SHC3 SHC4 SHCBP1
SHCBP1L SHD SHE SHF SHFL SHH SHISA2 SHISA3 SHISA4 SHISA5 SHISA6 SHISA7 SHISA8 SHISA9 SHISAL1 SHISAL2A SHISAL2B SHKBP1 SHLD1 SHLD2 SHLD2P1 SHLD3 SHMT1 SHMT2 SHOC1
SHOC2 SHOX2 SHPK SHPRH SHQ1 SHROOM1 SHROOM2 SHROOM3 SHTN1 SIAE SIAH1 SIAH2 SIAH3 SIDT1 SIDT2 SIGIRR SIGLEC15 SIGMAR1 SIK2 SIK3 SIKE1 SIL1 SIM1 SIM2 SIMC1
SIN3A SIN3B SINHCAF SIPA1 SIPA1L1 SIPA1L1-AS1 SIPA1L3 SIRAL1 SIRAL2 SIRPA SIRPB2 SIRPB3P SIRPD SIRPG SIRT1 SIRT2 SIRT3 SIRT4 SIRT5 SIRT6 SIRT7 SIVA1 SIX1 SIX2 SIX3
SIX3-AS1 SIX4 SIX5 SIX6 SKA1 SKA2 SKA3 SKAP1 SKAP2 SKI SKIC2 SKIC3 SKIC8 SKIDA1 SKIL SKOR1 SKOR1-AS1 SKOR2 SKP1 SKP2 SLA SLAIN1 SLAIN2 SLAMF9 SLBP
SLC10A3 SLC10A7 SLC11A2 SLC12A1 SLC12A2 SLC12A2-DT SLC12A4 SLC12A5 SLC12A5-AS1 SLC12A6 SLC12A7 SLC12A8 SLC12A9 SLC12A9-AS1 SLC13A3 SLC13A4 SLC13A5 SLC14A1 SLC14A2 SLC15A2 SLC15A3 SLC15A4 SLC16A1 SLC16A10 SLC16A13
SLC16A14 SLC16A14P1 SLC16A2 SLC16A3 SLC16A5 SLC16A6 SLC16A7 SLC16A8 SLC16A9 SLC17A2 SLC17A3 SLC17A5 SLC17A6 SLC17A6-DT SLC17A7 SLC17A8 SLC17A9 SLC18B1 SLC19A1 SLC19A2 SLC19A3 SLC1A1 SLC1A2 SLC1A2-AS1 SLC1A2-AS2
SLC1A3 SLC1A3-AS1 SLC1A4 SLC1A5 SLC20A1 SLC20A2 SLC22A1 SLC22A11 SLC22A15 SLC22A17 SLC22A2 SLC22A23 SLC22A3 SLC22A31 SLC22A4 SLC22A5 SLC22A6 SLC23A1 SLC23A2 SLC24A1 SLC24A3 SLC24A4 SLC25A1 SLC25A10 SLC25A11
SLC25A12 SLC25A13 SLC25A14 SLC25A15 SLC25A16 SLC25A17 SLC25A18 SLC25A19 SLC25A1P5 SLC25A2 SLC25A20 SLC25A21 SLC25A21-AS1 SLC25A22 SLC25A23 SLC25A24 SLC25A25 SLC25A26 SLC25A27 SLC25A28 SLC25A29 SLC25A3 SLC25A30 SLC25A32 SLC25A33
SLC25A34 SLC25A35 SLC25A36 SLC25A37 SLC25A38 SLC25A39 SLC25A39P2 SLC25A3P1 SLC25A4 SLC25A40 SLC25A42 SLC25A43 SLC25A44 SLC25A45 SLC25A46 SLC25A48 SLC25A5 SLC25A5-AS1 SLC25A51 SLC25A51P4 SLC25A53 SLC25A6 SLC25A6P4 SLC26A1 SLC26A11
SLC26A2 SLC26A5 SLC26A6 SLC26A9 SLC27A1 SLC27A2 SLC27A3 SLC27A4 SLC27A5 SLC27A6 SLC28A2-AS1 SLC29A1 SLC29A2 SLC29A3 SLC29A4 SLC2A1 SLC2A1-DT SLC2A10 SLC2A11 SLC2A12 SLC2A13 SLC2A2 SLC2A3 SLC2A4 SLC2A4RG
SLC2A5 SLC2A6 SLC2A8 SLC2A9 SLC2A9-AS1 SLC30A1 SLC30A10 SLC30A3 SLC30A4 SLC30A5 SLC30A6 SLC30A6-DT SLC30A7 SLC30A8 SLC30A9 SLC31A1 SLC31A2 SLC32A1 SLC33A1 SLC33A2 SLC35A1 SLC35A2 SLC35A3 SLC35A4 SLC35A5
SLC35B1 SLC35B2 SLC35B3 SLC35B4 SLC35C1 SLC35D1 SLC35D2 SLC35D3 SLC35D4 SLC35E1 SLC35E2B SLC35E3 SLC35E4 SLC35F1 SLC35F2 SLC35F3 SLC35F4 SLC35F5 SLC35F6 SLC35G1 SLC35G2 SLC35H1 SLC36A1 SLC36A4 SLC37A1
SLC37A2 SLC37A3 SLC37A4 SLC38A1 SLC38A10 SLC38A11 SLC38A12 SLC38A2 SLC38A2-AS1 SLC38A3 SLC38A4 SLC38A4-AS1 SLC38A5 SLC38A6 SLC38A7 SLC38A9 SLC39A1 SLC39A10 SLC39A11 SLC39A12 SLC39A13 SLC39A13-AS1 SLC39A14 SLC39A3 SLC39A4
SLC39A6 SLC39A7 SLC39A8 SLC39A9 SLC3A2 SLC40A1 SLC41A1 SLC41A2 SLC41A3 SLC41A3-AS1 SLC43A1 SLC43A2 SLC43A3 SLC44A1 SLC44A2 SLC44A3 SLC44A3-AS1 SLC44A4 SLC45A2 SLC45A3 SLC45A4 SLC46A1 SLC46A2 SLC46A3 SLC47A1
SLC47A2 SLC48A1 SLC49A3 SLC49A4 SLC4A11 SLC4A1AP SLC4A2 SLC4A3 SLC4A4 SLC4A7 SLC4A8 SLC4A8-AS1 SLC50A1 SLC51A SLC52A1 SLC52A2 SLC52A3 SLC5A1 SLC5A10 SLC5A11 SLC5A2 SLC5A3 SLC5A4-AS1 SLC5A5 SLC5A6
SLC5A9 SLC60A1 SLC60A2 SLC60A2-DT SLC61A1 SLC66A1 SLC66A1LP SLC66A2 SLC66A3 SLC67A1 SLC67A1-AS SLC67A2 SLC68A1 SLC6A1 SLC6A1-AS1 SLC6A11 SLC6A12 SLC6A13 SLC6A15 SLC6A16 SLC6A17 SLC6A17-AS1 SLC6A19 SLC6A2 SLC6A3
SLC6A4 SLC6A6 SLC6A7 SLC6A8 SLC6A9 SLC71A1 SLC71A2 SLC71A3P SLC75A1 SLC7A1 SLC7A10 SLC7A11 SLC7A11-AS1 SLC7A13 SLC7A14 SLC7A2 SLC7A5 SLC7A5P1 SLC7A6 SLC7A6OS SLC7A7 SLC7A8 SLC8A1 SLC8A2 SLC8A3
SLC8B1 SLC9A1 SLC9A2 SLC9A3-OT1 SLC9A3P3 SLC9A5 SLC9A6 SLC9A7 SLC9A8 SLC9B1 SLC9B2 SLC9D1 SLCO1A2 SLCO2A1 SLCO2B1 SLCO3A1 SLCO4A1 SLCO4A1-AS1 SLCO4C1 SLCO5A1 SLCO5A1-AS1 SLEAR SLF1 SLF2 SLFN11
SLFN12 SLFN12L SLFN13 SLFN14 SLFN5 SLFNL1 SLIRP SLIRP-OT1 SLIT1 SLIT2 SLIT3 SLITRK3 SLITRK4 SLITRK5 SLITRK6 SLK SLMAP SLPI SLTM SLU7 SLX4 SLX4IP SLX9 SMAD1 SMAD2
SMAD3 SMAD3-AS1 SMAD4 SMAD5 SMAD6 SMAD7 SMAD9 SMAGP SMAP1 SMAP2 SMARCA1 SMARCA2 SMARCA4 SMARCA5 SMARCAD1 SMARCAD1-DT SMARCAL1 SMARCB1 SMARCC1 SMARCC2 SMARCD1 SMARCD2 SMARCD3 SMARCE1 SMASR
SMC1A SMC1B SMC2 SMC3 SMC4 SMC5 SMC6 SMCHD1 SMCO1 SMCO4 SMCR8 SMDT1 SMG1 SMG1P1 SMG1P3 SMG1P5 SMG5 SMG6 SMG7 SMG7-AS1 SMG8 SMG9 SMIM1 SMIM10 SMIM10L1
SMIM10L2A SMIM10L2B SMIM12 SMIM13 SMIM14 SMIM14-DT SMIM15 SMIM17 SMIM19 SMIM2-AS1 SMIM20 SMIM24 SMIM26 SMIM29 SMIM29-AS1 SMIM30 SMIM31 SMIM36 SMIM47 SMIM5 SMIM7 SMKR1 SMLR1 SMN2 SMNDC1
SMOC1 SMOC2 SMOX SMPD1 SMPD2 SMPD3 SMPD4 SMPD4BP SMPD4P1 SMPDL3A SMPDL3B SMS SMTN SMTNL2 SMU1 SMUG1 SMURF1 SMURF2 SMYD2 SMYD3 SMYD4 SMYD5 SNAI1 SNAI2 SNAI3
SNAI3-AS1 SNAP23 SNAP25 SNAP25-AS1 SNAP29 SNAP47 SNAP91 SNAPC1 SNAPC2 SNAPC3 SNAPC4 SNAPC5 SNAPIN SNCA SNCAIP SNCAIP-AS3 SNCB SNCG SND1 SNED1 SNF8 SNHG1 SNHG10 SNHG11 SNHG12
SNHG15 SNHG16 SNHG17 SNHG18 SNHG19 SNHG20 SNHG21 SNHG25 SNHG26 SNHG28 SNHG29 SNHG3 SNHG31 SNHG32 SNHG33 SNHG4 SNHG5 SNHG7 SNHG8 SNIP1 SNN SNORA10 SNORA13 SNORA14B SNORA16A
SNORA17A SNORA17B SNORA21 SNORA24 SNORA24B SNORA26 SNORA33 SNORA37 SNORA38 SNORA3A SNORA3C SNORA4 SNORA40C SNORA48 SNORA50A SNORA50C SNORA57 SNORA59A SNORA60 SNORA62 SNORA63 SNORA64 SNORA67 SNORA70 SNORA71D
SNORA73A SNORA73B SNORA74A SNORA74C-1 SNORA74D SNORA78 SNORA7A SNORA80B SNORA80D SNORA81 SNORA9 SNORA9B SNORC SNORD10 SNORD100 SNORD101 SNORD104 SNORD107 SNORD110 SNORD113-5 SNORD114-1 SNORD114-3 SNORD115-14 SNORD115-24 SNORD115-25
SNORD115-36 SNORD116-18 SNORD116-19 SNORD116-5 SNORD117 SNORD118 SNORD121B SNORD127 SNORD12C SNORD13 SNORD13P3 SNORD14A SNORD15A SNORD18A SNORD19 SNORD1A SNORD1B SNORD1C SNORD2 SNORD21 SNORD24 SNORD25 SNORD26 SNORD27 SNORD28
SNORD32A SNORD34 SNORD35A SNORD35B SNORD36A SNORD36C SNORD38C SNORD3D SNORD3J SNORD41 SNORD42A SNORD42B SNORD43 SNORD45C SNORD46 SNORD48 SNORD49A SNORD4B SNORD50B SNORD52 SNORD54 SNORD55 SNORD58A SNORD58B SNORD59A
